# Ezetimibe CTD 00003509

Organism: Homo sapiens
Source: Enrichr library DSigDB
Set type: genes related to a drug: targets, kinase assay hits, perturbation signatures and literature links
Resource: http://tanlab.ucdenver.edu/DSigDB/DSigDBv1.0/

Genes (21):
PPARG, PCSK9, ABCB11, CRP, APOA1, UGT1A1, UGT1A3, NR1H2, UGT2B7, LDLR, NPC1L1, SREBF1, SCARB1, RARG, ABCA1, PLA2G7, CACNA1H, NPSR1, SREBF2, HMGCR, UGT2B15
